Gene list: shoulder
Species: Homo sapiens
Database: Harmonizome dataset GeneRIF Biological Term Annotations
Set type: biological term
Association: gene-biological term associations from literature-supported statements describing functions of genes
Measurement: association by literature curation

Genes (12):
- ADRB2 (adrenoceptor beta 2)
- AVPR1A (arginine vasopressin receptor 1A)
- COL12A1 (collagen type XII alpha 1 chain)
- COL1A1 (collagen type I alpha 1 chain)
- COL3A1 (collagen type III alpha 1 chain)
- COL6A1 (collagen type VI alpha 1 chain)
- COMT (catechol-O-methyltransferase)
- CXCL12 (C-X-C motif chemokine ligand 12)
- CXCR4 (C-X-C motif chemokine receptor 4)
- FKRP (fukutin related protein)
- IL1B (interleukin 1 beta)
- KCNS1 (potassium voltage-gated channel modifier subfamily S member 1)
